Organism: Drosophila melanogaster
Source: FlyEnrichr library GO Biological Process GeneRIF
Set type: genes linked to the term through PubMed papers that mention both

Genes (15):
Cyp6u1, mud, osa, 3355018, cpo, mld, 192347, gt, Cyp6g2, Ada2a, Ada3, Chc, ImpL2, brm, spo

Set: ring gland development (GO:0035271)
